Organism: Dictyostelium discoideum
Source: Gene Ontology annotations
Aspect: molecular function
Evidence codes: IEA electronic annotation

Genes annotated directly (1):
- cyb5r1 (NADH-cytochrome b5 reductase): enables, IEA

GO term: cytochrome-b5 reductase activity, acting on NADH
Catalysis of the reaction: 2 Fe(III)-[cytochrome b5] + NADH = 2 Fe(II)-[cytochrome b5] + NAD+ + H+.
Identifier: GO:0090524
Parent terms: is a cytochrome-b5 reductase activity, acting on NAD(P)H
